Organism: Candida albicans SC5314
Source: Gene Ontology annotations
Aspect: molecular function
Evidence codes: IBA biological aspect of ancestor; IEA electronic annotation

Genes annotated directly (2):
- DYN1: enables, IEA
- CAALFM_C201440CA: enables, IBA

GO term: dynein intermediate chain binding
Binding to an intermediate chain of the dynein complex.
Identifier: GO:0045505
Parent terms: is a protein binding
